# PMC2643928__F1

Organism: Homo sapiens
Source: Harmonizome dataset PFOCR Pathway Figure Associations 2024
Set type: pathway
Association: protein-pathway associations extracted from figures in published literature
Measurement: association by literature curation

Activation of the transcription factors IRF3 and NFKB in response to infection with a single-stranded RNA virus (Pathway Figure Optical Character Recognition, )

Genes (7):
- CASP10 (caspase 10)
- CASP8 (caspase 8)
- FADD (Fas associated via death domain)
- IRF3 (interferon regulatory factor 3)
- MAVS (mitochondrial antiviral signaling protein)
- TANK (TRAF family member associated NFKB activator)
- TRAF3 (TNF receptor associated factor 3)

Study: PMC2643928
Link: https://pfocr.wikipathways.org/figures/PMC2643928__F1.html
